Organism: Homo sapiens
Source: miEAA, NPInter mature

microRNAs (4):
- hsa-miR-493-5p
- hsa-miR-6866-3p
- hsa-miR-188-3p
- hsa-miR-135b-5p

microRNA set: GPR75-ASB3
